# primary ciliary dyskinesia 23

Organism: Homo sapiens
Source: Rat Genome Database disease ontology annotations
Evidence codes: IAGP association of genotype and phenotype; ISS sequence or structural similarity

A primary ciliary dyskinesia that is characterized by autosomal recessive inheritance with outer dynein arm defect, respiratory distress and recurrent upper and lower airway infections, and variable occurence of situs inversus and has material basis in homozygous or compound heterozygous mutation in the ARMC4 gene on chromosome 10p.

Genes annotated directly (1):
- ODAD2 (outer dynein arm docking complex subunit 2): IAGP from ClinVar; IAGP from OMIM; IAGP from ClinVar PMID:16199547; 7 more

Identifier: DOID:0110609
Synonyms: CILD23; CILIARY DYSKINESIA, PRIMARY, 23, WITH OR WITHOUT SITUS INVERSUS
Parent terms: is a primary ciliary dyskinesia
